Organism: Drosophila melanogaster
Source: Gene Ontology annotations
Aspect: molecular function
Evidence codes: IBA biological aspect of ancestor; IEA electronic annotation; ISS sequence or structural similarity

Genes annotated directly (2):
- ry (rosy): enables, IEA; ISS
- shop (shopper): enables, IBA

GO term: molybdopterin cofactor binding
Binding to a molybdopterin cofactor (Moco), essential for the catalytic activity of some enzymes, e.g. sulfite oxidase, xanthine dehydrogenase, and aldehyde oxidase. The cofactor consists of a mononuclear molybdenum (Mo-molybdopterin) or tungsten ion (W-molybdopterin) coordinated by one or two molybdopterin ligands.
Identifier: GO:0043546
Synonyms: Moco binding
Parent terms: is a binding
